GO term: cation-transporting ATPase complex
Species: Xenopus tropicalis
Database: Gene Ontology annotations
Description: Protein complex that carries out the reaction: ATP + H2O + cation(out) = ADP + phosphate + cation(in).
Identifier: GO:0090533
Parent terms: is a ATPase dependent transmembrane transport complex
Child terms with annotated genes: sodium:potassium-exchanging ATPase complex (7); proton-transporting V-type ATPase complex (25)
Aspect: cellular component
Evidence codes: IEA electronic annotation

Genes annotated directly (1):
- atp12al (ATPase, H+/k+ transporting, nongastric, alpha polypeptide like): part of, IEA

Further genes annotated to more specific terms (32):
- atp6v0a1 (ATPase, H+ transporting, lysosomal V0 subunit a1)
- atp6v0d2 (ATPase, H+ transporting, lysosomal 38kDa, V0 subunit d2)
- atp6ap1.2 (ATPase, H+ transporting, lysosomal accessory protein 1, gene 2)
- atp6v1al (ATPase, H+ transporting, lysosomal 70kDa, V1 subunit A like)
- atp6ap1l (ATPase, H+ transporting, lysosomal accessory protein 1-like)
- atp6ap1 (ATPase, H+ transporting, lysosomal accessory protein 1, gene 1)
- atp1a2 (ATPase, Na+/K+ transporting, alpha 2 polypeptide)
- atp6v0e2 (ATPase, H+ transporting V0 subunit e2)
- atp6v1g3 (ATPase, H+ transporting, lysosomal 13kDa, V1 subunit G3)
- atp6v1c1 (ATPase, H+ transporting, lysosomal 42kDa, V1 subunit C1)
- atp1b2 (ATPase, Na+/K+ transporting, beta 2 polypeptide)
- atp6v1g2 (ATPase H+ transporting V1 subunit G2)
- atp6v1d (ATPase, H+ transporting, lysosomal 34kDa, V1 subunit D)
- atp6v1b2 (ATPase, H+ transporting, lysosomal 56/58kDa, V1 subunit B2)
- atp6v0b (ATPase, H+ transporting, lysosomal 21kDa, V0 subunit b)
- tcirg1 (T cell immune regulator 1, ATPase H+ transporting V0 subunit a3)
- atp1b1 (ATPase Na+/K+ transporting subunit beta 1)
- atp6v1f (ATPase, H+ transporting, lysosomal 14kDa, V1 subunit F)
- atp1a1 (ATPase Na+/K+ transporting subunit alpha 1)
- atp4b (ATPase H+/K+ transporting subunit beta)
- atp6v0a2 (ATPase H+ transporting V0 subunit a2)
- atp6v1h (ATPase, H+ transporting, lysosomal 50/57kDa, V1 subunit H)
- atp6v1g1 (ATPase, H+ transporting, lysosomal 13kDa, V1 subunit G1)
- atp6v0d1 (ATPase, H+ transporting, lysosomal 38kDa, V0 subunit d1)
- atp6v1c2 (ATPase, H+ transporting, lysosomal 42kDa, V1 subunit C2)
- atp6v0e1 (ATPase, H+ transporting, lysosomal 9kDa, V0 subunit e1)
- atp6v0c (ATPase, H+ transporting, lysosomal 16kDa, V0 subunit c)
- atp1b3 (ATPase Na+/K+ transporting subunit beta 3)
- atp1b4 (ATPase, Na+/K+ transporting, beta 4 polypeptide)
- atp6v0a4 (ATPase H+ transporting V0 subunit a4)
- atp6v1b1 (ATPase H+ transporting V1 subunit B1)
- atp6v1a (ATPase H+ transporting V1 subunit A)
